Organism: Canis lupus familiaris
Source: Gene Ontology annotations
Aspect: biological process
Evidence codes: IBA biological aspect of ancestor; IEA electronic annotation; ISS sequence or structural similarity

Genes annotated directly (4):
- ABCC1 (ATP binding cassette subfamily C member 1): involved in, ISS
- IL13 (interleukin 13): involved in, ISS; IEA
- IL18 (interleukin 18): involved in, ISS
- ZP3 (zona pellucida glycoprotein 3): involved in, IEA; ISS

Genes annotated directly: involved in, IEA (39):
NFKBIA, RIPK1, CCN4, TLR2, NLRP10, CARD8, GPR4, NLRP6, TLR4, CLOCK, GNA14, DEFB114, NAPEPLD, TLR3, PYCARD, SYK, TLR9, CCR1, IFI35, IL1B, IFNG, WNT5A, PDCD4, CCR2, IL17RA,
STAT3, AGT, CD47, SERPINE1, TGFB1, NLRP1, TRPV4, CEBPB, GSDMD, MAPK13, MAP3K8, NFKBIZ, TTC1, SNCA

Genes annotated directly: involved in, IBA; IEA (6):
- GPSM3 (G protein signaling modulator 3)
- IL16 (interleukin 16)
- IL33 (interleukin 33)
- OSM (oncostatin M)
- SETD4 (SET domain containing 4)
- TSLP (thymic stromal lymphopoietin)

Further genes annotated to more specific terms (21):
NUPR1, IL6, PLA2G3, MMP8, CASP3, LBP, CCR7, MAPK1, ZDHHC9, TNFRSF11A, TNF, TREM2, PLCG2, SNX4, A0A8I3MKX3, TAFA3, TRAF2, KARS1, FFAR2, GBP1, ZDHHC5

GO term: positive regulation of inflammatory response
Any process that activates or increases the frequency, rate or extent of the inflammatory response.
Identifier: GO:0050729
Synonyms: up regulation of inflammatory response; up-regulation of inflammatory response; upregulation of inflammatory response
Parent terms: is a positive regulation of defense response; is a positive regulation of response to external stimulus; is a regulation of inflammatory response
Regulates: positively regulates inflammatory response
Child terms with annotated genes: positive regulation of acute inflammatory response (7); positive regulation of inflammatory response to antigenic stimulus (3); positive regulation of leukotriene production involved in inflammatory response (1); positive regulation of respiratory burst involved in inflammatory response (1); positive regulation of pyroptotic inflammatory response (5); positive regulation of neuroinflammatory response (7); positive regulation of histamine secretion by mast cell (2)
